cAMP binding (GO:0030552)
Mus musculus, miEAA, GO Annotations indirect mature

microRNAs (32):
- mmu-miR-129-1-3p
- mmu-miR-129-2-3p
- mmu-miR-129-5p
- mmu-miR-133a-3p
- mmu-miR-136-5p
- mmu-miR-149-5p
- mmu-miR-155-5p
- mmu-miR-15a-5p
- mmu-miR-1896
- mmu-miR-1897-5p
- mmu-miR-190a-5p
- mmu-miR-1942
- mmu-miR-199a-5p
- mmu-miR-223-3p
- mmu-miR-23a-3p
- mmu-miR-23b-3p
- mmu-miR-24-3p
- mmu-miR-297a-5p
- mmu-miR-301b-3p
- mmu-miR-3065-5p
- mmu-miR-3087-3p
- mmu-miR-340-5p
- mmu-miR-342-3p
- mmu-miR-3470b
- mmu-miR-3471
- mmu-miR-362-5p
- mmu-miR-377-3p
- mmu-miR-425-5p
- mmu-miR-5124a
- mmu-miR-541-5p
- mmu-miR-7b-5p
- mmu-miR-9-5p
